Organism: Bos taurus
Source: Gene Ontology annotations
Aspect: molecular function
Evidence codes: IBA biological aspect of ancestor; IEA electronic annotation

Genes annotated directly (2):
- IL2RA: enables, IEA | contributes to, IBA
- IL2RB: enables, IEA

GO term: interleukin-2 receptor activity
Combining with interleukin-2 and transmitting the signal from one side of the membrane to the other to initiate a change in cell activity.
Identifier: GO:0004911
Synonyms: IL-2 receptor activity; IL-2R
Parent terms: is a cytokine receptor activity
